# cellular response to pyrimidine ribonucleotide

Organism: Bos taurus
Source: Gene Ontology annotations
Aspect: biological process
Evidence codes: IBA biological aspect of ancestor; IEA electronic annotation

Any process that results in a change in state or activity of a cell (in terms of movement, secretion, enzyme production, gene expression, etc.) as a result of a pyrimidine ribonucleotide stimulus.

Genes annotated directly (1):
- P2RY6 (pyrimidinergic receptor P2Y6): involved in, IBA; IEA

Identifier: GO:1905835
Parent terms: is a cellular response to nitrogen compound; is a cellular response to oxygen-containing compound; is a response to pyrimidine ribonucleotide
